Gene set: positive regulation of lymphocyte migration
Species: Homo sapiens
Database: Harmonizome dataset GO Biological Process Annotations 2015
Description: Any process that activates or increases the frequency, rate or extent of lymphocyte migration. (Gene Ontology, GO_2000403)
Link: http://amigo.geneontology.org/amigo/term/GO:2000403
Set type: biological process

Genes (22):
- ADAM10 (ADAM metallopeptidase domain 10)
- ADAM17 (ADAM metallopeptidase domain 17)
- ADAM8 (ADAM metallopeptidase domain 8)
- AIF1 (allograft inflammatory factor 1)
- CCL20 (C-C motif chemokine ligand 20)
- CCL21 (C-C motif chemokine ligand 21)
- CCL3 (C-C motif chemokine ligand 3)
- CCL5 (C-C motif chemokine ligand 5)
- CCL7 (C-C motif chemokine ligand 7)
- CCR2 (C-C motif chemokine receptor 2)
- CXCL10 (C-X-C motif chemokine ligand 10)
- CXCL12 (C-X-C motif chemokine ligand 12)
- CXCL13 (C-X-C motif chemokine ligand 13)
- FADD (Fas associated via death domain)
- PTK2B (protein tyrosine kinase 2 beta)
- PYCARD (PYD and CARD domain containing)
- S100A7 (S100 calcium binding protein A7)
- TMEM102 (transmembrane protein 102)
- TNFRSF14 (TNF receptor superfamily member 14)
- TNFSF14 (TNF superfamily member 14)
- WNT5A (Wnt family member 5A)
- XCL1 (X-C motif chemokine ligand 1)
